Relations of Homo sapiens ARSB in MSigDB transcription factor motif sets, through Pathway Commons

ARSB has its expression controlled by ETS1; POU2F1.